Organism: Aspergillus nidulans FGSC A4
Source: Gene Ontology annotations
Aspect: molecular function
Evidence codes: IBA biological aspect of ancestor; IDA direct assay; IEA electronic annotation; ISS sequence or structural similarity

Genes annotated directly (7):
- abfA: enables, IEA; ISS
- abfB: enables, IDA PMID:16844780; IEA
- abfC: enables, IDA PMID:16844780; IBA; IEA
- axhA-1: enables, IBA; IEA
- axhA-2: enables, IDA PMID:16844780; IBA; IEA
- bxlB (protein bxlB): enables, IDA PMID:16844780; IBA
- xlnD (beta-xylosidase XylA): enables, IBA

GO term: alpha-L-arabinofuranosidase activity
Catalysis of the hydrolysis of terminal non-reducing alpha-L-arabinofuranoside residues in alpha-L-arabinosides.
Identifier: GO:0046556
Synonyms: polysaccharide alpha-L-arabinofuranosidase activity
Parent terms: is a hydrolase activity, hydrolyzing O-glycosyl compounds
